Abnormality of the cornea
Homo sapiens, Enrichr library DisGeNET

Set type: genes associated with a disease
Resource: https://www.disgenet.org

Genes (46):
- GJA8 (gap junction protein alpha 8)
- GSN (gelsolin)
- PRDM5 (PR/SET domain 5)
- ZNF469 (zinc finger protein 469)
- RAB23 (RAB23, member RAS oncogene family)
- AGBL1 (AGBL carboxypeptidase 1)
- RAB18 (RAB18, member RAS oncogene family)
- UBIAD1 (UbiA prenyltransferase domain containing 1)
- SLC16A12 (solute carrier family 16 member 12)
- RAB3GAP1 (RAB3 GTPase activating protein catalytic subunit 1)
- GJA1 (gap junction protein alpha 1)
- PAX6 (paired box 6)
- MED25 (mediator complex subunit 25)
- KERA (keratocan)
- KRT3 (keratin 3)
- TGFBI (transforming growth factor beta induced)
- PIK3R1 (phosphoinositide-3-kinase regulatory subunit 1)
- ABCA3 (ATP binding cassette subfamily A member 3)
- SLC4A11 (solute carrier family 4 member 11)
- MEGF8 (multiple EGF like domains 8)
- ADAMTS18 (ADAM metallopeptidase with thrombospondin type 1 motif 18)
- KRT12 (keratin 12)
- COL8A2 (collagen type VIII alpha 2 chain)
- MIR184 (microRNA 184)
- EP300 (EP300 lysine acetyltransferase)
- BEST1 (bestrophin 1)
- HMX1 (H6 family homeobox 1)
- RAB3GAP2 (RAB3 GTPase activating non-catalytic protein subunit 2)
- VSX1 (visual system homeobox 1)
- CREBBP (CREB binding lysine acetyltransferase)
- LAMB2 (laminin subunit beta 2)
- LTBP2 (latent transforming growth factor beta binding protein 2)
- TACSTD2 (tumor associated calcium signal transducer 2)
- ALDH18A1 (aldehyde dehydrogenase 18 family member A1)
- OVOL2 (ovo like zinc finger 2)
- DNAI1 (dynein axonemal intermediate chain 1)
- PIKFYVE (phosphoinositide kinase, FYVE-type zinc finger containing)
- B3GLCT (beta 3-glucosyltransferase)
- MAF (MAF bZIP transcription factor)
- CYP4V2 (cytochrome P450 family 4 subfamily V member 2)
- DCN (decorin)
- CHRDL1 (chordin like 1)
- ZEB1 (zinc finger E-box binding homeobox 1)
- GLS (glutaminase)
- CHST6 (carbohydrate sulfotransferase 6)
- PITX2 (paired like homeodomain 2)
